Organism: Macaca mulatta
Source: Gene Ontology annotations
Aspect: biological process
Evidence codes: IEA electronic annotation

Genes annotated directly: involved in, IEA (6):
CARMIL1, SLC16A9, SLC17A1, SLC17A3, SLC22A12, SLC2A9

Further genes annotated to more specific terms (3):
PRPS1, UOX, URAD

GO term: urate metabolic process
The chemical reactions and pathways involving urate, the anion of uric acid, 2,6,8-trioxypurine, the end product of purine metabolism in certain mammals and the main excretory product in uricotelic animals.
Identifier: GO:0046415
Synonyms: urate metabolism
Parent terms: is a small molecule metabolic process; is a purine-containing compound metabolic process
Child terms with annotated genes: urate catabolic process (2); urate biosynthetic process (1)
